Organism: Homo sapiens
Source: Enrichr library PFOCR Pathways 2023
Set type: genes read from a pathway figure of a published paper
Resource: https://pfocr.wikipathways.org/

Genes (11):
CXCL12 CXCR4 EGFR IL6 JAG1 JAG2 MMP2 MMP9 NOTCH1 PTEN ROR1

Gene list: PMC4717619 F1
Study: PMC4717619
